Organism: Homo sapiens
Source: ChIP-Atlas target genes
Method: ChIP-seq peaks within 1 kb of the transcription start site, averaged over public experiments; at most 1,000 genes are listed

Genes ranked by mean peak score (1000):
PDZK1, RNF223, FKBP4, GREB1, CAP2, TFF1, FBP1, NAB2, C5AR2, CHPT1, MICOS10-NBL1, MICOS10, TPD52L1, FMN1, CCN5, CST6, ADAMTSL5, AMZ1, FOXK1, SLC25A36, LY6E, CYP1B1, VPS26C, DMRT2, MANEAL,
GRAMD1A, SEPTIN9, AKAP1, OVOL2, EBAG9, NT5DC3, MOB2, JUND, ANXA9, DOK7, STC2, KIF21A, ZNF669, SLC25A24, ZNF185, SETD2, LONRF2, RALGPS2, BRI3BP, SLC1A5, MYZAP, GCOM1, LAMC1, SLC25A42, SULT1A4,
SULT1A3, VWA3B, CRKL, TIPARP, ENTPD5, BBOF1, CCDC88C, C1QTNF6, MAP2K7, RNF224, DNPEP, BCL3, ITGB2, SLC16A3, TJP1, PRSS27, ZMYND8, AFF1, TCIRG1, NIPSNAP2, FUT4, CDH18, PRSS22, CASP7, UNKL,
SERPINA1, HPN, BATF, KEAP1, SLC29A1, ANKRD2, USP31, LATS1, TTC6, FOXA1, DMPK, TPCN1, DRC10, RXRA, SKIL, DECR1, S100A10, GCLM, ZNRF1, ZBTB37, TFAP2C, YPEL2, INPP4B, GUCA2B, NFKBIA,
KAT6B, RCOR3, PERP, ANXA3, SLC9A2, KCTD11, DLC1, RAB40C, RTEL1, ECSIT, TUBB2B, PCYT1A, PLXNB2, PDCD6IP, GPSM1, CCDC125, ZNF346, PATJ, HSH2D, ZFYVE28, CFAP99, HK1, ECI1, TMEM229B, PLEKHH1,
CUEDC1, KRT13, SPPL2A, RPS6KA2, RGS10, SYBU, SEC31A, MEF2A, TUBD1, RPS6KB1, NCOA1, TST, TTC39A, TBXA2R, TRIM37, HR, FHDC1, FOXS1, TBX2, VWA2, IL17RB, CHDH, CSRP1, EPS8, TBCA,
TLE1, BCAS1, IKBKG, KRT8, SLC17A9, URB1, CSK, UBE2R2, RNF144A, SPTBN4, BLVRB, FBXO34, SPIRE2, SLC9A8, CLDN24, GRHL1, PTMA, CERS6, SH2D3C, CFAP206, ZNF529, ISG20, RTKN, SYNE3, MTRNR2L8,
UPF1, PCTP, HOMER2, COLEC12, LRP6, LRRC58, P2RX7, LDB1, SNX14, ZBTB38, FOXP1, RPS6KL1, FNIP2, PRDX6, NAIP, CLN8, CLUH, PSMD6, ARSG, SCGB1D2, PLA2G6, NADK, PRUNE1, PGLYRP2, MINDY1,
TDRKH, ZC2HC1C, TP53I3, ACYP1, SYNDIG1, RASEF, GAS6, DSP, LPAR1, H3-3A, SNX10, FUT1, HUWE1, CLASP2, BRIP1, RNF19A, ZNF217, CDS1, USP32, VEPH1, NOXA1, GNAQ, E2F2, DSN1, PCM1,
ZNF44, NCOA3, CCNP, BCAS3, WWP1, TECPR1, TDRD5, SLC19A2, KRT73, MLPH, ATXN7, PNKD, MCF2L, MVB12B, TUBA1A, TCF7L1, PFDN4, UCKL1, RIN2, SGO1, CAPN2, SUCLA2, ARHGAP36, TPBG, MLXIP,
AZIN1, ZNF823, PPM1D, ALDOA, SH3BGR, LCA5L, IGSF3, DCLK1, GCH1, NCOA4, SEMA3B, TCAF1, SYT12, CASKIN2, CLDN9, TP53I11, SMAD3, ABCA5, RNFT1, CXXC5, ZNG1E, SYNE2, SLC11A2, SHLD2, GLUD1,
SLC45A1, MGP, LOC102723996, ICOSLG, DDX5, PPM1M, TPD52L2, TTC3, TBC1D3L, TBC1D3I, TBC1D3H, TBC1D3G, TBC1D3D, TBC1D3B, PIGP, E4F1, ZBTB5, PPM1E, TATDN1, PLA2G10, NDUFB9, COMTD1, APPBP2, SKA1, PIP5KL1,
HEATR6, NFX1, ADAP1, USP53, TNS1, PLCG1, KLC1, ISCA1, LYPD6B, DENND2C, DDAH2, CHST15, ATP6V0A4, CDC50B, SIRT5, GAPDH, BCAS4, CD55, ERMP1, ELF1, NDUFS6, BHLHE40, FRMD5, SEC14L5, TES,
IFRD1, UBE2I, TJP3, GADD45G, NR0B2, C14orf132, ARRB1, TOB1, TBC1D30, SULT1A1, SLC25A30, PARD6B, DCBLD1, PCYT2, GUCA2A, DTNB, PSKH1, ZNF552, ARID5B, ENTPD8, DCAF10, LYRM1, CDC42BPG, POU5F1, LRATD2,
SRD5A3, NTNG1, IQANK1, HIPK1, SACK1H, KYAT1, ADARB1, P4HA2, ADIRF, ZFP1, DHX40, SCUBE2, FSTL3, TBC1D3K, TBC1D3F, CADPS2, ANXA6, THOC7, SIKE1, RAPGEF2, SLC25A15, FAM227B, DTWD1, CD59, NBN,
NIPAL1, ESR1, CNGA1, SMG7, HERC5, MUC5B, AREG, ERG, SLITRK4, PLAC1, PDK4, POLD4, ATP1A1, ARFGEF2, ANKRD46, ST3GAL4, SHCBP1L, GPD1L, CCL15, SHANK2, CAPN9, TMSB4X, ME3, TRIOBP, ERN1,
LRRC71, G2E3, ATOSA, RBM15, MGAT5, SULF2, PRKAG2, PMVK, COX5A, LOC101928841, ADCK2, RAB26, LOC100129484, DNAJA4, CYP24A1, ACIN1, PHF5A, ACO2, ZNF629, WNT16, TBC1D3C, TBC1D3, IRX4, EFCAB10, TBC1D3E,
SMARCA2, SLC7A2, PLEC, NINJ1, KLK6, EXT2, SSH3, CRPPA, CLDN23, ZNF799, C9orf152, ZNF804B, GDPD1, YWHAZ, GLDN, SCMH1, PUM2, GSN, CAST, NNT, OSGIN2, CHD9, PRRT1B, NFKBIZ, GRB2,
HLA-C, CLIP1, CCDC170, UPF3A, PLOD2, SLC22A15, SLC10A3, SGK1, PPP4R1, NSUN3, NANP, DHFR2, CABLES2, FXYD3, CSDE1, TSC1, TRIM33, GFI1B, DTNA, ATP2B1, TRIM47, TMEM186, PMM2, PGAM1, CDH1,
QSOX1, FLNA, MPC1, TNFRSF12A, TANC2, NHLRC1, MBD6, NRIP1, COA8, BAG5, PTP4A2, PCBD2, TACO1, PLA2G15, INKA2, SYT8, SEH1L, PTGR1, SLC25A19, S100A16, RNF7, BCR, B4GALNT2, PRR15L, PHTF1,
LRRC8B, GPRC5A, ACVR1C, NBPF1, ABCG2, WBP4, PKM, NACA2, LRRC8E, RNH1, OLFML2A, ASNS, PLK2, METTL2A, LMBR1, IL4R, TPD52, TMIE, ALS2CL, TRAF6, THOC3, STMN3, RIOK3, RAG1, P2RY2,
MB, TEX14, RIPOR3, RAD51C, MAPK1IP1L, GPR39, ESD, SLC46A2, RIPK2, PAQR8, TMOD3, FGFBP2, SACK1A, PRMT6, CYP51A1, ACBD6, ZNF746, SYPL1, SLC25A32, RPS6KA4, DCAF13, SVIP, DYNLT3, ZNG1F, ZNG1C,
BMP7, TEC, TBC1D31, RMDN1, PRRC1, HPS3, CSTB, CPNE3, SPIN1, SEMA4G, GALNT3, CCDC138, UTP3, SLC44A2, POLR3E, FAM13B, CDC73, AMOTL2, RRM2B, OXA1L, OVOL1, ELF4, S100A2, NBEA, KCTD3,
FIGN, BCL9L, ABCA3, TBC1D1, SEC62, SEC24B, FAM24B, TMEM64, MAL2, ICA1, ABHD12, MAN1A2, FLYWCH1, DDX59, C1orf56, CHCT1, OXR1, MTERF2, DCLRE1B, CLCC1, BCAR3, AP4B1, AMZ2, ACACA, PREX1,
NIM1K, GREB1L, ZHX1-C8orf76, ZHX1, PDP1, LRRC37A3, LARP1, KRT80, GBE1, CDKN2AIP, SYCP1, SLC19A1, RIPK4, MYO5C, RABGAP1, LY6D, IDI1, CTDP1, TP53INP1, SEC11A, RMDN2, RAE1, PCNX4, DNAJA2, CIB3,
CEP350, CAPN8, CEP15, SERPINI1, PDCD10, PARP4, SPTLC2, RGS16, LRP12, LOXL1, GCN1, UNC5A, RP9, NCOA2, LOC100287896, LIPT2, KLHL36, GLCCI1, F13A1, RANBP17, PPP1R3D, NECTIN2, MAP3K2, FAM217B, ETFA,
CFAP418, USP8, TPTE, TMBIM6, TDRD7, PPP2R3A, ZG16B, STX16, SRGAP1, SMARCC2, RHOF, PCLO, MIER1, H4C12, DNAI4, DGKE, CAV2, C17orf67, SORT1, LDHD, CHMP4A, ZFAND1, ST6GALNAC2, SRSF1, CTHRC1,
WDR20, USH1G, SPATS2, SLCO3A1, SLC27A2, SLC26A1, SCAF4, PLEKHF2, PDXDC1, OTOP2, MLKL, HSP90AA1, CPM, WASHC4, SENP8, PSMD12, NIBAN2, MYO9A, MARVELD3, GKAP1, TFF3, STRADA, GNS, DHCR7, CGN,
XPOT, SCYL3, RNF139, GPSM2, TMEM263, TBC1D15, PCYOX1, NOP14, INTS5, GRK4, ZNG1B, TARS3, PTTG1IP, PELI3, MTRNR2L2, E2F8, CRNKL1, CFAP61, ARHGEF39, UBQLN4, PALS1, LAMTOR2, TOP1MT, STX7, STK26,
L2HGDH, GOLM1, DMAC2L, DCAF4, CYB5R1, UBE2V1, TVP23B, TRIM45, TMEM183A, TESMIN, RUVBL1, RAD21, MAT2A, GAN, EEFSEC, CDC14B, ATP6V1C1, VPS13B, TACSTD2, RAVER1, NDUFAF6, MAPKAP1, COMMD2, CCDC74A, AKAP7,
WDR77, RALGAPA2, PRELID3B, KMT2E, CTSL, ATP5PB, SPAG1, RC3H1, NUCKS1, HECW2, ELK4, OGFRL1, MRC2, INTS2, H3-3B, GATAD2A, FZD6, CNOT2, CIPC, CAND1, CALB1, C10orf88, ADAR, TRUB2, TMEM268,
SERPINB9, SEC22B, NPR3, DPP9, COQ4, ANKRD18B, WASHC5, USP10, TMOD2, PLCG2, NSMCE2, LYSMD2, KRIT1, ANKIB1, TXNDC11, SSTR2, MDM4, CCT5, ATPSCKMT, ATP7B, ALG11, SUN1, METTL2B, MACIR, LXN,
GNA13, DCAF7, CYP4F11, ARID4A, ANKRD36C, ACBD5, ABHD2, TOP1, SPTLC1, SERPINB6, RNF130, MYL12B, LEKR1, BOLA1, ACACB, TMCC3, SRXN1, SLC22A23, RIDA, POP1, NCALD, MLYCD, GOLPH3, FOXN3, EXOC6B,
DNAJC1, CREBZF, UBR5, TTF2, TTC8, TOM1L1, MMP16, MKRN2, CSRP2, CDKL2, RIMS2, NOTCH2NLC, HAGH, GNG10, FAHD1, CC2D2B, ANKRD12, SUSD6, RNF13, RAD54B, C8orf76, ARL6IP1, ZSWIM7, UBA5, TTC19,
TRPM7, TIPIN, MOK, HMGN1, CYB561, CCDC59, ACYP2, ACAD11, SLC7A8, KGD4, HEXB, DUSP13B, ATG5, ARL4A, ARHGEF35, VTI1B, PTPN1, NOMO3, NOMO2, MOCS1, KATNA1, FLT3, DENND1B, ARL2BP, ZMYM2,
SMIM20, RPL6, RALA, RAB3IP, PTPN11, MALL, FAM3C, ARFGEF3, AFF4, TRIQK, TFDP2, TERF2IP, SNRK, PRUNE2, KARS1, CELF1, BRAF, ARPP19, ZFYVE27, WDR37, PXT1, NUDT4B, KCTD20, H2BC21, H2AC21,
H2AC20, FXR1, DNAAF2, ADAMTS9, SGPP1, PDCD2, HEY1, GLG1, ERRFI1, CCDC74B, BCAR1, ARHGAP12, ZNF706, ZNF622, WASL, UBE2E1, TPM3, VMA12, TICAM1, SUB1, RAF1, POLDIP2, PCK2, NRL, KCND3,
H4C15, H4C14, FAM168B, CCDC146, ARLN, ATG14, WDR59, TTLL11, RABGAP1L, PPARG, MED13, GRHL2, AP4E1, ZNF623, ZCWPW2, SPECC1, SNX9, SLC2A13, PTPDC1, KIF3A, HIGD1A, FAM110A, AZI2, ATR, ANKRD28,
ADPRH, TRIM14, TMEM170A, TC2N, PDE4DIP, PABPC1, KPNA2, IQUB, HERC4, FKBP5, ZHX3, TGFBR1, RBM24, PNMA1, PMPCB, PKIB, PDF, NMNAT3, MAP3K9, MANSC1, LACC1, ITGB5, INPP1, IDH3A, GSK3B,
GPHRA, GFPT1, FKBP9, DPY19L4, CTSV, CCDC122, CA2, STXBP3, SPSB3, SMAGP, NUDT1, MRM2, ENPP1, ZNF627, ZDHHC17, WASHC1, SMURF2, SIN3A, SEMA3C, PRXL2C, MYRIP, GPHRB, DZIP3, DRG1, DRAM1

Factor: APOBEC3B (apolipoprotein B mRNA editing enzyme catalytic subunit 3B)
